microRNA set: spinal cord association neuron differentiation (GO:0021527)
Species: Mus musculus
Database: miEAA, GO Annotations indirect mature

microRNAs (27):
- mmu-miR-124-3p
- mmu-miR-126a-3p
- mmu-miR-126a-5p
- mmu-miR-128-3p
- mmu-miR-146a-5p
- mmu-miR-148a-3p
- mmu-miR-149-5p
- mmu-miR-15a-5p
- mmu-miR-16-5p
- mmu-miR-1894-5p
- mmu-miR-1901
- mmu-miR-19b-3p
- mmu-miR-1a-3p
- mmu-miR-206-3p
- mmu-miR-216b-5p
- mmu-miR-27a-3p
- mmu-miR-30e-5p
- mmu-miR-337-3p
- mmu-miR-342-3p
- mmu-miR-3473c
- mmu-miR-377-3p
- mmu-miR-486a-5p
- mmu-miR-568
- mmu-miR-692
- mmu-miR-694
- mmu-miR-712-5p
- mmu-miR-98-5p
